# insulin resistance; polycystic ovarian syndrome; polycystic ovary syndrome

Organism: Homo sapiens
Source: Harmonizome dataset GAD Gene-Disease Associations
Set type: disease
Association: gene-disease associations curated from genetic association studies
Measurement: genetic association by data aggregation from genome-wide association and other genetic association studies

disease cluster belonging to disease group reproduction (Genetic Association Database)

Genes (9):
ACE, ADIPOQ, AR, ENPP1, FBN3, IRS1, MTHFR, PPARG, VEGFA
